Organism: Homo sapiens
Source: Harmonizome dataset Klijn et al., Nat. Biotechnol., 2015 Cell Line Gene CNV Profiles
Set type: cell line
Association: gene-cell line associations by copy number variation of gene across cell lines
Measurement: copy number variation by microarray

High copy number (1535):
PGK2, ADGRF2P, ADGRF4, CRISP1, CRISP3, CRISP2, MMUT, HSPA7, FCGR3B, RHAG, C6orf141, LOC100507217, MIR3175, ULK4, SS18L2, SEC22C, CD2AP, OPN5, PTCHD4, ZNF417, FKBP1AP1, ZNF552, ZNF814, ZNF587B, ZNF587,
GLYATL3, EIF1B, ENTPD3, ASB9P1, C16orf82, KDM8, ROBO2, ENTPD3-AS1, SUCLG2, NKTR, CHD2, CENPQ, TFAP2D, TFAP2B, ZNF418, LOC643797, FCGR2C, ZNF717, MIR4273, ADGRF1, RCAN2, CLIC5, MIR1324, LMOD3, ENPP5,
ENPP4, ADGRF5, MEP1A, ANKRD66, CYP39A1, FAM86DP, PLA2G7, GCM1, ARL6IP5, TAFA1, BEND6, ZNF451, BAG2, LOC100505985, DEFB112, DEFB110, ZNF256, TNFRSF21, C19orf18, ZNF606, GSTA3, EFHC1, PAQR8, ZSCAN1, ZSCAN18,
ZNF135, TRAM2, FRMD4B, LOC100128398, DST, TAFA4, RAB23, SLC25A27, TDRD6, KIAA1586, MIR5685, RN7SK, CILK1, FBXO9, GSTA4, DORIP1, KLHL28, MIR3136, UBA3, TMF1, DEFB133, DEFB114, DEFB113, MIR4272, RPL10L,
ZNF626, ELOVL5, LOC100506188, ZNF544, EOGT, GSTA1, GSTA2, ZNF497, ZNF429, A1BG-AS1, LINC00664, A1BG, ZSCAN22, RPS16P5, SNORD127, FANCM, PRPF39, FKBP3, MIS18BP1, ZNF274, ZNF329, ERVK3-1, ZNF8, ZNF85, MIR548U,
GSTA7P, GSTA5, MCM3, PKHD1, MITF, TOGARAM1, MCTP2, ZNF837, LOC646862, MIR4754, RPS5, ZNF493, PRIM2, ZNF714, ZNF430, TRAM2-AS1, ZNF737, HLA-A, PRKCH, COL21A1, ZNF738, ZNF708, IL17F, FSCB, KLHDC8A,
HCRTR2, LINC00871, IL17A, IMPA2, GCLC, MLIP, VIPR1, TRAK1, CHMP1B, HMGCLL1, LINC00960, CDC50B, GFRAL, ZNF431, MIR206, MIR133B, TINAG, LINC03033, HIF1A, HIF1A-AS2, KLHL31, LEMD1, LEMD1-AS1, HLA-H, TMEM14A,
MDGA2, OR4K1, OR4K5, GEMIN2P2, MPPE1, MLIP-IT1, SNAPC1, LOC400682, MIR1270, SACK1B, MIR548Y, LOC730101, GNAL, STAC, BMP5, LILRA6, PTGER2, OR4K2, OR4M1, PTGDR, DDHD1, OR4N2, LRRC1, CCK, CTNNB1,
RPL36P20, DIO2, FERMT2, TXNDC16, MIR128-2, LOC100130503, ARPP21, OR4Q3, LRRFIP2, CYP8B1, LYZL4, CCDC13-AS1, CCDC13, KLHL40, MLH1, EPM2AIP1, HHATL, MIR3650, LIFR-AS1, LINC00648, ZBTB47, ACKR2, HIGD1A, MIR135B, KRABD1-AS1,
KRABD1, ZNF662, ROBO1, ZNF826P, DCLK3, EIF1B-AS1, ZNF229, SNORA6, SNORA62, RPSA, SLC25A38, MYRIP, ZNF285, TRANK1, ANKRD62, SDHDP1, ZNF620, ZNF621, ZNF619, RPL14, LOC284578, CCR8, DIO2-AS1, GPR137C, MAP4K5,
SERTAD4BP, ERO1A, HCG4B, PSMC6, ACAA1, MYD88, OXSR1, CSRNP1, TTC21A, DSTNP4, CX3CR1, XIRP1, GORASP1, WDR48, ACVR2B, CDKL1, DMAC2L, DLEC1, MIR4504, EXOG, GNPNAT1, STYX, EBLN2, ATL1, SCN5A,
VCPKMT, SOS2, L2HGDH, SLC22A13, PPP4R2, SLC22A14, SCN11A, XYLB, SCN10A, GGT8P, CNTN3, ACVR2B-AS1, COLGALT2, SAV1, SYT16, LINC00662, ACTR3BP2, MIR3923, CDK18, LOC100130746, GXYLT2, LINC01599, ZNF622, LINC02027, SHQ1,
RYBP, SUGP2, KCNH5, LOC100506499, PDZRN3, ARMC6, SLC25A42, RFXANK, BORCS8, BORCS8-MEF2B, NR2C2AP, GPR27, PROK2, MARCHF11, LOC401176, MIR640, SUGP1, GATAD2A, TTC6, NNT, TMEM161A, NCAN, EIF4E3, TSSK6, MAU2,
NNT-AS1, TM6SF2, MEF2B, FOXP1-IT1, MYO10, RAB3A, LINC00877, NDUFA13, MPV17L2, YJEFN3, CILP2, HAPLN4, CADM2-AS2, FOXP1, MIR1284, PDE4C, ZNF492, LINC00870, IFI30, PIK3R2, DAPL1, ZNF728, ZNF730, PBX4, LPAR2,
GMIP, PAIP1, LOC729966, LOC374890, HOMER3, DDX49, GOLGA2P9, ZNF99, CEP128, IQCN, MIR3188, JUND, C5orf34, ATP13A1, MAST3, LOC729915, ZNF112, UPF1, TMEM267, CRTC1, KCNN1, CCL28, COMP, BIRC2, MOB3B,
LONRF2, ARRDC2, BIRC3, TMEM123, FAM95A, LRRC19, PLAA, IFT74, KLHL26, CRLF1, CCDC124, UBA52, REX1BD, KXD1, ELL, FKBP8, ZNF729, LYG2, CERS1, GDF1, CHST10, LSM4, LOC642929, LOC728034, LOC100509620,
ANKRD20A2P, ANKRD20A3P, BMS1P12, LOC554249, LINC01189, AQP7P3, ZNG1F, FAM95B1, IL12RB1, ZNF91, COPE, TEK, ZNF98, TMEM59L, PROM2, MRPS5, ZNF514, ZNF2, MMP20, ISYNA1, HCN1, SSBP4, CAAP1, NDUFS6, EQTN,
MRPL36, ZNF257, KCNIP3, FAHD2A, TRIM43B, ZNF676, MAL, TRIM43, MRPL30, ZNF726, PGPEP1, ZNF724, REXO6P, LIFR, MIR3189, GDF15, PDCL3, NMS, LRRC25, ZNF254, RPSA2, TSGA10, LOC643085, MMP7, MITD1,
CRACDL, FGF10, LOC100505851, NPAS2, IPO5P1, RPL31, LINC01233, MGAT4A, ZNF43, C2orf15, LIPT1, TMEM131, SVIL2P, LINC00342, ZNF253, ZNF208, MRPS30, LOC100506674, ZNF681, LOC641367, HAVCR1P1, LYZL2, ZNF100, SPATA31A6, LINC01104,
ZNF682, LINC00663, ZNF506, ZNF675, ZNF93, C2orf92, ACTR1B, UNC50, SLC19A1, CNTNAP3B, C9orf72, ZAP70, LINC00596, LOC100506123, COL18A1-AS1, IFNK, ANKRD20A8P, ANKRD36B, ZNF90, COX5B, COA5, MIR604, LOC442028, ZNF101, BCL2L2,
PPP1R3E, PABPN1, BCL2L2-PABPN1, LINC00315, HOMEZ, ITGB1, SVIL, LOC100287160, LINC00316, TEKT4, CCDC7, PCBP3, INPP4A, ZNF486, FAHD2B, SLC22A17, RETREG1, LOC100129027, LINGO2, ZNF14, DHRS4-AS1, DHRS4, MTPAP, GRIK5, LOC100128908,
C14orf119, PTCHD3P1, MAP3K8, COL18A1, ARHGEF1, CCL14, CCL15-CCL14, CCL16, JCAD, CCL15, ATP1A3, CCL23, RABAC1, VWA3B, LOC100505585, RNF212B, IRX4, PGBDF, MYH7, PAFAH1B3, PRR19, CIC, MIR208B, TMEM145, CMTM5,
IL25, LOC390937, ACIN1, GOLGA2P6, EFS, GAS2L2, ZFHX2, THTPA, AP1G2, LIPE, RASL10B, MEGF8, PTCHD3, DHRS4L2, CNFN, RAB18, PHF3, PTP4A1, MYH6, JPH4, CDH24, PSMB11, CNGA3, SLC7A8, ANKRD36,
CEBPE, LOC100506076, MMP28, TAF15, ERF, MINAR1, MIR938, MIR208A, KIF5B, MIR4277, EPC1, PSMB5, PDE4DIP, LYZL1, C14orf93, HSBP1, RBM23, PRMT5-AS1, PRMT5, CTSH, ITPKC, GSK3A, DEDD2, ZNF526, LOC100132272,
ZNF574, DHRS2, LGSN, ACTMAP, SNRPA, MIA, CD79A, MLYCD, RPS19, DMRTC2, COQ8B, SPATC1L, LSS, MIR4323, LOC100505622, POU2F2, NGDN, CCL5, HEATR9, POTEM, LOC100653149, DUXAP9, OR11H2, NRP1, MIA-RAB4B,
REM2, LRP10, MIR4707, HAUS4, AJUBA, LTBP4, IL16, PPM1N, STARD5, RDM1, LYZL6, SNRPD2, QPCTL, LYPD4, NUMBL, KHDRBS2, RTN2, RAB4B, VASP, RSPH6A, FOSB, ERCC1, POLR1G, FTCD, NTRK3-AS1,
DMWD, DMPK, MORF4L1, TMC3, SHKBP1, ZNF438, PPP1R13L, TGFB1, RAB4B-EGLN2, NOVA1, DHRS4L1, CXCL17, SYMPK, MMP14, MIR642B, MIR642A, LOC388553, FBXO46, SIX5, SUSD6, BCKDHA, GIPR, B9D2, IRF2BP1, MYPOP,
EXOSC5, TMEM91, OPA3, MIR330, EML2-AS1, LOC729911, MTRNR2L9, EGLN2, EML2, CLASRP, GUSBP4, POM121L14P, FOXA3, OR12D2, COL6A2, B3GNT8, RASGRF1, LOC100289511, MESD, MIR184, GPR4, ERCC2, COL6A1, KLC3, CEMIP,
CYP2F1, TM6SF1, GEMIN7, ZNF296, ZNF180, LOC100293211, PPP1R37, SRSF5, ABCD4, CCDC97, TSBP1, ADAM6, FAM30A, OR14J1, RELB, OR12D3, NANOS2, MIR4307, LILRB3, TLNRD1, MIR4514, HDGFL3, CYP2A13, BNC1, AXL,
CCDC177, CYP2S1, VSX2, VRTN, CKM, SPTB, APOC4, APOC4-APOC2, H2BP1, FCGR1BP, RUMY2, DMAC2, MARK4, SPTBN4, OR5V1, TTLL5, ANKRD34C, ERG28, PLEKHD1, OR2J2, CYP2A6, SLC10A1, HOMER2, ARNT2, FLVCR2,
NKPD1, TMED3, MRPL46, MRPS11, HNRNPUL1, LOC728755, MIR4507, LOC100129636, OR2B3, OR2W1, APOC2, CLPTM1, OR2J3, WHAMM, NTRK3, IGFL1, LOC100506290, SUPT16H, SNORD8, SNORD9, DET1, TRAPPC6A, CHD8, AGBL1, LOC283693,
LOC338963, FSD2, SCARNA15, SNHG21, BLOC1S3, WDR20, MIR549A, AP3B2, LOC151760, LINC01588, EXOC3L2, NOVA2, SPRED3, PSMD8, GGN, RAMAC, C15orf40, MAP4K1, CATSPERG, MIR4515, BTBD1, OXCT1, RIMOC1, APOC1, APOC1P1,
PRKD1, LOC283692, LOC100506358, RYR1, NOTCH2, EMBP1, CCDC61, CFAP161, MEX3B, EXOC5, ESRRB, ZBTB45, UBE2M, TGFB3, CHMP2A, MIR769, DKFZP434J0226, CPEB1, CYP2A7, AP5M1, MRPL52, LINC00645, NECTIN3-AS1, TRIM28, PLCXD3,
ZNF616, APOE, MOK, C6, PRX, SERTAD1, SERTAD3, FBXO4, DPF3, TMED8, HIPK4, PLD3, LOC100129345, SLC7A7, PGLYRP1, PPP2R1A, TSLIG3C, BCL2A1, KCNK6, CHURC1, CNTNAP4, ZFAND6, HSP90AA1, ST20-AS1, CYP2G1P,
OTX2, PLEKHG3, BLVRB, RTRAF, AGBL1-AS1, SYNDIG1L, GOLGA2P10, LOC727751, RPS17, GOLGA6L9, GOLGA6L4, UBE2Q2P2, GOLGA6L10, GSKIP, ZNF160, FAM90A27P, RPGRIP1, NECTIN3, LOC100131691, MZF1, ISG20, PSG3, MIR1179, CENPBD2P, EML1,
VIPAS39, NOXRED1, SAMD15, VN1R2, VN1R4, AHSA1, CYP2B7P, MIR3529, MIR7-2, BIRC8, ZNF665, YLPM1, LTBP2, DAD1, AREL1, HLA-B, PARP2, RAB2B, ZNF677, TEX101, TMEM253, ZNF219, LINC00641, ZC3H14, ADAT1,
TERF2IP, TOMM40, MIR4709, NPC2, ISCA2, KARS1, SIGLEC6, MTHFS, EIF3K, ST20-MTHFS, GPX2, ST20, BCAM, MIR548AB, KLHL25, ZNF415, ERICH4, ADAMTSL3, ZNF347, ZNF225, IFT43, CEACAM1, ADAM30, ISM2, LOC100379224,
ZNF224, ZNF284, ZNF223, CEACAM8, RASGRP4, ZNF839, ABHD4, DYNC1H1, IGFL3, IGFL2, ZNF175, ZNF836, NECTIN2, GSTZ1, IGFL4, HNRNPC, FAH, ADAMTS7P1, NAA30, CEACAM3, AEN, LOC339352, EFL1, LINC00052, OTX2-AS1,
CDC42BPB, NID2, FCF1, ZNF841, TOX4, OR4K14, MIR1276, CYP2B6, LOC400706, RAB15, YIF1B, CINP, PTPN21, ZNF766, MIR643, DPF1, ZNF222, PAPOLA, FOXG1, MIR4719, VASH1, ZNF227, PROX2, LINC01551, SH3GL3,
ZIM2, LINC00927, GHR, LYPD3, RCCD1, OXA1L, SAXO2, ARHGEF40, TMEM260, PSG8, LINC01530, UNC45A, C19orf33, PRC1-AS1, PRC1, ZNF480, ABHD17C, CD177, RPPH1, C19orf47, PEG3-AS1, PEG3, ZNF586, AK7, SPATA7,
PLEKHA8P1, SMIM17, HMGCS1, EML5, ANGEL1, ZNF702P, ZNF528, ZNF534, ZNF71, MRGPRX1, ZNF610, ZNF880, ZNF226, SERPINA10, ZNF432, MIR4531, PVR, AMN, NBPF7P, TDP1, PNMA1, PSG4, PSG1, DLST, LRRC74A,
SERPINA6, TEP1, POMT2, RNASE7, LINC00938, FLJ32255, LOC730974, METTL3, SPINT2, ZNF234, RNY5, PHLDB3, BTBD7, MIMT1, LIN52, ERVV-2, PRG1, CDKAL1, ZNF233, PRKAA1, MIR641, PTGER4, ETHE1, CCNP, GPATCH2L,
TMEM63C, TTC33, PSG7, HSD3BP4, ZNF808, PSG5, AKT2, IGF1R, TECPR2, HDDC3, LINC01550, MAN2A2, RNASE8, CEACAM19, PSG6, MAP3K10, POLG, ITPK1, MIDEAS, REG4, ZNF570, ZNF845, TTC9B, SLC27A5, SLIRP,
NDRG2, RPL37, SNORD72, ALKBH1, TPPP2, RNASE13, LOC153684, LOC100132356, SMOC1, TMED10, LOC100506548, MIR9-3, MIR9-3HG, EFL1P1, MIR99B, MIRLET7E, CBLC, MIR125A, SPACA6, SYNE2, MBOAT1, LOC284412, ZNF649, ACYP1, MLH3,
FUT8-AS1, TTC8, ZNF614, ZDHHC22, PPP1R14A, ALDH6A1, ZNF776, ZNF613, VPS33B, SALL2, CEACAM5, LOC648987, ZNF578, CDYL2, ZC2HC1C, OR10G3, OR6S1, ZNF525, RGS6, ZNF813, FAM169BP, LOC100506411, FES, ZNF428, SRRM5,
ZNF576, CADM4, IRGQ, HSD3B1, SLC39A9, LOC100506639, PLAUR, MIR4714, ERVV-1, LGALS7, ZNF835, XRCC1, PINLYP, ZNF697, ZNF575, TRAF3, CHURC1-FNTB, RACGAP1P1, NRXN3, CRTC3, OR4K13, LGALS4, ANXA2R, BBOF1, CIPC,
CEACAM16, LRFN5, MIR548H1, OR5AU1, ZNF793, OR4K15, E2F3, HLA-C, MIR1260A, NGB, BATF, BCL3, LGALS7B, DCAF5, ZNF569, SLCO3A1, MIR4309, ANKRD9, NEK9, UBR7, EFCAB11, COQ6, ZNF527, ZNF350, ZNF577,
PSG11, SIGLEC5, COX8C, ZNF875, GALC, SPATA8-AS1, PSG9, LOC100507079, ZNF701, LINC00622, LOC400692, ZSCAN2, SCAND2P, RPS6KL1, HNRNPL, PPP4R4, PHGDH, WDR93, LRRK1, KIAA0586, GPHN, CCDC198, IGSF23, ITPK1-AS1, VRK1,
ZNF230, ZNF765, CHSY1, MIR4505, ZNF615, ZNF324, ZNF446, ZNF324B, CEACAM6, SELENOP, CCDC152, FOS, ZNF888, DCAF4, FAM178B, SPATA8, HAS1, PELI2, SIPA1L1, JDP2, ECH1, ZNF320, LOC100507472, SIGLEC14, CEACAM7,
HMGCS2, ZNF671, PPP2R5E, ZNF571-AS1, DNAL1, RNASE4, ANG, OR4L1, EXD2, ZNF761, TPM3P9, PSG10P, LETR1, ZNF780B, CEACAM21, OR10G2, GPR65, ZNF780A, PLIN1, ZNF546, PEX11A, ZNF816, WDR73, FANCI, SEC11A,
ENTPD5, HISLA, ADAMTS17, ZNF28, ZBTB35, IRF2BPL, RCOR1, ANPEP, CCNB1IP1, MIR625, MAP3K9, ZNF816-ZNF321P, ZPLD1, ZNF154, TTC5, ANO6, SLC8A3, CARD6, OR4E2, SIPA1L3, RINL, SV2B, HEATR5A, TTC9, DBX2,
MESP2, ARID2, RLBP1, NMB, SNORD56B, WDR87, MESP1, FURIN, ZNF321P, ALDH1A3, ZNF571, LINC00933, LYSET, MIR548AP, PAPLN, SNORD126, ARPIN-AP3S2, PCSK6, LOC100631378, LOC100289650, GON7, LOC100507513, FPR2, LINC03103, LOC644554,
LOC145474, ABHD2, SPATA41, ARPIN, SPTLC2, ZNF383, ZNF540, ACOT6, SNRPA1, SELENOS, PCNX4, LINC00239, CEACAM4, METTL17, ZNF45, PSG2, ZNF132, KIF7, MROH2B, ZNF667-AS1, NIM1K, LYPD5, PPP2R5C, NR2F2-AS1, EIF2B2,
ZNF542P, OR4K17, ACAN, KCNK10, ZNF667, AP3S2, LOC100653084, ACOT4, PGF, FUT8, SLC39A2, FAM161B, UBE2Q2P1, ZNF592, TTC7B, FPR1, ZNF404, ZNF583, LOC100505715, ARRDC4, RNASE12, ZFYVE1, DLL3, ZNF283, LOC642423,
DNM1P41, GOLGA2P7, LOC440300, UBE2Q2P16, GOLGA6L5P, OR4N5, ZNF611, IQGAP1, CPLANE1, ZNF551, ZNF83, LINC01220, ACOT2, ACOT1, PSMC1, NRDE2, ZNF573, G2E3, ERH, TICRR, ZNF235, GALNT16, CCDC196, IRGC, SGPP1,
PCAT19, ZNF600, DHRS7, ZNF582, HEATR4, ZSCAN5DP, C7, ZFP30, RNASE2, EDDM3A, ZNF582-DT, SMG9, ZNF584, MIR5094, MIR5009, HAPLN3, RHCG, MOAP1, ZNF420, CPSF2, RBM25, SLC28A1, SIRT2, LINC00226, LINC00221,
ALPK3, LOC100130811, RPS16, ZNF410, GMFG, LRFN1, DIO3OS, ZNF607, SUPT5H, TIMM50, LOC284344, GNG2, SELENOV, LINC01148, TSHZ3, LINC00923, ZNF137P, IFNL1, KCTD15, LOC100507277, ZNF471, NUP155, AKAP5, ZNF470, RNASE1,
ESR2, MFGE8, ZNF155, MIR3174, ZNF548, NR2F2, MIR1469, MNAT1, THAP8, TBCB, POLR2I, NFKBIB, LOC728485, ZNF790, ZNF790-AS1, RAD51B, ADAM21P1, OVOL3, CCER2, SARS2, IDH2, ZNF781, WDR89, ZNF17, PLEKHG2,
FPR3, APEX1, OSGEP, KLHL33, ZNF710, PSEN1, EIF2S1, BLM, RIOX1, MTHFD1, CHGA, GOLGA5, MIR4708, TIMM9, PNP, PAF1, PSMC4, SAMD4B, USP29, PIP4P1, SCFD1, LOC100134256, ZSCAN4, LOC100506374, OR11H6,
GDNF, LOC100506634, NPAS3, NUMB, RN7SL1, OR11H4, FRG2, TEX21P, ZBTB25, PDE8A, WDR62, ZNF221, ZNF547, ZNF585A, ZFP28, PGPEP1L, ZNF585B, RNASE11, ZBTB1, GPHB5, TTLL13, DACT1, GDPGP1, PLEK2, LRRC9,
LINC00928, EDDM3B, CIB1, FLRT2, TRAPPC2B, MIR1247, DIO3, COX16, FNTB, KCNN4, ZNF345, MED29, SIX1, CLIP3, SYNJ2BP-COX16, SYNM, GARIN2, MRPS12, URI1, HCST, TYROBP, NUBPL, TRMT5, MIR4706, ZNF850,
CAPNS1, TOMM20L, RPS29, ZIM3, STRN3, ZNF829, ZNF211, COX7A1, ZNF749, HECTD1

Low copy number (98):
CCDC57, TPSD1, FASN, LRRC45, RAC3, ASPSCR1, STRA13, DCXR, RFNG, GPS1, DUS1L, HEATR5B, NME5, GPATCH11, PHC3, STK11, LINC00881, CBARP, LINC00880, DIP2A-IT1, PRMT2, S100B, DIP2A, SLC7A14, LOC100287290,
NDUFC1, MGARP, KCNAB1-AS2, CLDN11, KCNAB1, SEC62, LOC100128164, LRRC31, SAMD7, GPR160, POMGNT2, RARRES1, PTH1R, LRRIQ4, MYL3, TM4SF4, PRSS50, PRSS46P, PRSS45P, PRSS42P, GASK1A, SCAP, PTPN23, LRRC34, MYNN,
TERC, ACTRT3, TMIE, ZKSCAN7, ZNF660, ELP6, ZNF852, ZNF445, TNIK, TMEM42, MIR564, CCNL1, BRD8, C3orf86P, LOC100506319, CCDC12, KCNAB1-AS1, ZNF197, ZNF35, NBEAL2, KIF15, KIAA1143, ZNF501, ZNF502, ABHD5,
KLHL18, SNRK, ANO10, NRADDP, LSMEM2, SNRK-AS1, SEMA3B, SIAH2, SKIL, PRKCI, CDHR4, TRAIP, GNAI2, INKA1, MIR5193, UBA7, CAMKV, CSPG5, RPL22L1, EIF5A2, IL12A, MST1R, MIR1226

Set: NCI-H2172
disease: non-small cell lung cancer (Cell Line Ontology, CLO_0008061)
